Gene set: MP_INCREASED_SUSCEPTIBILITY_TO_NOISE_INDUCED_HEARING_LOSS
Species: Mus musculus
Database: MSigDB 2026.2.Mm, Mammalian Phenotype Ontology
Description: greater than normal reduction in hearing sensitivity following exposure to acute noise that is injurious to the cochlea
Exact source: MP:0004597

Members (16):
- Atp2b2 (ATPase, Ca++ transporting, plasma membrane 2)
- Cdh23 (cadherin related 23 (otocadherin))
- Dmd (dystrophin, muscular dystrophy)
- Gjc3 (gap junction protein, gamma 3)
- Gpx1 (glutathione peroxidase 1)
- Grid1 (glutamate receptor, ionotropic, delta 1)
- Kcnma1 (potassium large conductance calcium-activated channel, subfamily M, alpha member 1)
- Mrps5 (mitochondrial ribosomal protein S5)
- Nfkb1 (nuclear factor of kappa light polypeptide gene enhancer in B cells 1, p105)
- Oprl1 (opioid receptor-like 1)
- Pou4f3 (POU domain, class 4, transcription factor 3)
- Slc1a3 (solute carrier family 1 (glial high affinity glutamate transporter), member 3)
- Smpx (small muscle protein, X-linked)
- Sod1 (superoxide dismutase 1, soluble)
- Trpv4 (transient receptor potential cation channel, subfamily V, member 4)
- Usp53 (ubiquitin specific peptidase 53)
